# RNA strand annealing activity

Organism: Macaca mulatta
Source: Gene Ontology annotations
Aspect: molecular function
Evidence codes: IEA electronic annotation

An activity that facilitates the formation of a complementary double-stranded RNA molecule.

Genes annotated directly (3):
- DDX3X (DEAD-box helicase 3 X-linked): enables, IEA
- FMR1 (Fragile X messenger ribonucleoprotein 1): enables, IEA
- FXR1 (FMR1 autosomal homolog 1): enables, IEA

Identifier: GO:0033592
Parent terms: is a single-stranded RNA binding; is a catalytic activity, acting on RNA; is a annealing activity
